mir-340
Rattus norvegicus, miEAA, miRBase Family precursor

microRNAs (2):
- rno-mir-340-1
- rno-mir-340-2
